Structure: S4 vertebral pre-cartilage condensation
Species: Mus musculus
Database: Alliance of Genome Resources curated wild-type expression
Identifier: EMAPA:19365
Parent terms: part of sacral vertebral pre-cartilage condensation
Aspect: anatomical structure

Genes expressed here (7):
- Hoxa5 (homeobox A5): (TS20, RNA in situ) PMID:9603431; (TS20, RNA in situ) PMID:1976088
- Hoxb6 (homeobox B6): (TS19, RNA in situ) PMID:8104549
- Hoxc10 (homeobox C10): (TS20, RNA in situ) PMID:9242489
- Hoxc5 (homeobox C5): (TS20, RNA in situ) PMID:1976088
- Hoxc9 (homeobox C9): (TS20, RNA in situ) PMID:9242489
- Hoxd8 (homeobox D8): (TS20, RNA in situ) PMID:1982431
- Pax1 (paired box 1): (TS20, RNA in situ) PMID:8625838
